# COPII-coated vesicle cargo loading

Organism: Caenorhabditis elegans
Source: Gene Ontology annotations
Aspect: biological process
Evidence codes: IBA biological aspect of ancestor

The formation of a macromolecular complex between the COPII coat proteins and proteins and/or lipoproteins that are going to be transported by the COPII vesicle to the Golgi.

Genes annotated directly: involved in, IBA (4):
sec-23, sec-24.1, sec-24.2, sec-31

Identifier: GO:0090110
Synonyms: cargo loading into COPII vesicle; cargo loading into COPII-coated vesicle; cargo selection into COPII-coated vesicle
Parent terms: is a vesicle cargo loading; is a intracellular transport; part of COPII-coated vesicle budding
